OSBPL1A (Homo sapiens): relations recorded in curated interaction databases

OSBPL1A interacts with ABT1 (BioGRID) [PMID 33961781]; ANKS3 (BioGRID) [PMID 33961781]; BAALC (BioGRID) [PMID 26050649]; BCL6 (IntAct/BioGRID) [PMID 16147992]; BIN3 (BioGRID) [PMID 26186194, 33961781]; BSPRY (IntAct/BioGRID) [PMID 28514442, 33961781]; CARNMT1 (IntAct/BioGRID) [PMID 26186194, 28514442, 33961781]; CTNNA3 (IntAct/BioGRID) [PMID 28514442, 33961781]; DMD (IntAct/BioGRID) [PMID 28514442, 33961781]; DYRK1A (IntAct) [PMID 35914814]; GCNT1 (IntAct) [PMID 23027862]; HEXIM1 (IntAct/BioGRID) [PMID 26186194, 28514442, 29845934, 33961781]; HIF1AN (IntAct/BioGRID) [PMID 26972000, 28514442, 33961781]; INO80E (BioGRID) [PMID 33961781]; INSYN1 (BioGRID) [PMID 33961781]; KIFAP3 (IntAct/BioGRID) [PMID 26496610]; MEOX2 (BioGRID) [PMID 32296183]; MOSPD2 (IntAct) [PMID 29858488]; NACC2 (BioGRID) [PMID 33961781]; NDC80 (BioGRID) [PMID 34079125]; NPM1 (BioGRID) [PMID 23402259]; PEA15 (BioGRID) [PMID 24710276]; POLG2 (IntAct/BioGRID) [PMID 26496610]; PRPF31 (IntAct/BioGRID) [PMID 27173435]; RAB5B (IntAct/BioGRID) [PMID 26496610].
OSBPL1A interacts with RAB7A (IntAct/BioGRID) [PMID 30721249, 34432599]; RARA (BioGRID) [PMID 23402259]; RILP (IntAct/BioGRID) [PMID 30721249, 33961781]; RSPH1 (IntAct) [PMID 35914814]; SALL1 (BioGRID) [PMID 33961781]; TIAM1 (BioGRID) [PMID 29739365]; TNIP2 (BioGRID) [PMID 27609421]; TRIM25 (BioGRID) [PMID 29117863]; TRIM67 (BioGRID) [PMID 36215168]; TSC22D2 (BioGRID) [PMID 27337956]; TXLNA (BioGRID) [PMID 33961781]; VAPA (IntAct/BioGRID) [PMID 25681634, 28514442, 29858488, 33961781]; VAPB (IntAct/BioGRID) [PMID 26186194, 28514442, 29858488, 33961781]; VMA21 (BioGRID) [PMID 26496610]; ZNF331 (IntAct/BioGRID) [PMID 28514442, 33961781].